P00056 VEGF signaling pathway
Rattus norvegicus, miEAA, miRWalk Pathways mature

microRNAs (4):
rno-miR-133a-3p rno-miR-24-3p rno-miR-290 rno-miR-384-5p
